# gastroenteritis

Organism: Drosophila melanogaster
Source: Alliance of Genome Resources disease annotations
Evidence codes: IEA electronic annotation

A gastrointestinal system infectious disease that involves inflammation of the lining of the stomach and small and large intestines, which is caused by viruses, bacteria, or parasites. Chemicals and drugs also cause gastroenteritis. The symptoms include diarrhea, loss of appetite, nausea, vomiting, cramps, and discomfort in the abdomen.

Associated genes (11):
- LysD (Lysozyme D): marker via orthology, IEA based on LALBA (Hsa)
- CG16756 (uncharacterized protein): marker via orthology, IEA based on LALBA (Hsa)
- LysE (Lysozyme E): marker via orthology, IEA based on LALBA (Hsa)
- LysB (Lysozyme B): marker via orthology, IEA based on LALBA (Hsa)
- CG11159 (uncharacterized protein): marker via orthology, IEA based on LALBA (Hsa)
- CG8492 (uncharacterized protein): marker via orthology, IEA based on LALBA (Hsa)
- CG7798 (uncharacterized protein): marker via orthology, IEA based on LALBA (Hsa)
- LysP (Lysozyme P): marker via orthology, IEA based on LALBA (Hsa)
- LysS (Lysozyme S): marker via orthology, IEA based on LALBA (Hsa)
- CG30062 (uncharacterized protein): marker via orthology, IEA based on LALBA (Hsa)
- LysX (Lysozyme X): marker via orthology, IEA based on LALBA (Hsa)

Further genes annotated to more specific terms (198):
GstT4, Fbp2, srl, Alp9, CCKLR-17D1, fw, Cyp6a19, Orct, Toll-9, Duox, Alp5, Eph, Cyp301a1, CCAP-R, Takl1, Alp1, Cyp12d1-d, Tehao, CAH3, Tg, ATPsyndelta, Pxd, GstT1, krz, TkR99D,
Pdh, RunxB, CG14882, Hsf, SLC22A, csw, nan, ppk8, Mdr65, nrv3, nAChRalpha7, Atg16, Rho1, Arpc1, Cyp12a5, Cyp6v1, Cat, cact, Spn28F, Pi3K59F, CG32271, Alp6, CG10226, ppk28, PCNA2,
Cyp6g2, Octbeta2R, IKKbeta, CG9701, Ask1, TrpA1, Spn28Da, Cyp12a4, Sb, Ugt35C1, Xbp1, Cyp12c1, CG6938, Atg6, Cyp6a9, Spn27A, Gpxl, Galphai, polybromo, CG33159, sphe, Tak1, Cyp49a1, CG18814, Alp12,
nrv1, blw, Alp10, Cyp9f3, Toll-4, phu, CCKLR-17D3, CG7497, Spn42Dd, Alp7, ppk16, Mdr49, dl, nAChRalpha5, Tsf2, Mdr50, Parp1, spel1, Cyp6d4, Cyp9b2, Spn31A, Nach, Alp8, Spn28Dc, Nos,
hop, bnl, Cyp6a18, Octbeta3R, Hml, Stat92E, knk, Pvr, arg, ppk12, Hsc70-3, Cyp6a13, Hsp110, Egfr, Rab11, gbb, Cyp9b1, Cyp12e1, Alp11, CG4842, Spn38F, CG34355, GlyT, Mvl, InR,
Adhr, cue, run, pyd, Dsp1, if, Spn47C, nrv2, GstT3, Spn55B, Akt, Cyp9f2, Cyp6a14, slo, nAChRalpha6, Spn88Ea, Cyp6a23, Pvf1, cysu, Mp, cora, CG7458, bbg, Spn28B, Dh44-R1,
Cyp12d1-p, Spn28Db, Cyp6g1, CG3556, TkR86C, Spn43Aa, Cyp6a16, Tl, List, Tollo, key, CG7560, CG4630, Alp2, RunxA, grn, cd, Cyp6a20, Cyp9c1, Ugt49B2, ppk, Tace, Ho, vri, Cyp9h1,
Alp4, CAH1, GstT2, fab1, HtrA2, Dif, Spn53F, Cyp6a17, CatB, rl, nec, SerT, cnc, Cyp6a8, FoxP, Atg1, Cyp12b2, Spn88Eb, BNIP3, Ugt302K1, Cyp6w1, PCNA, Cyp6d2

Identifier: DOID:2326
Synonyms: gastroenteritides; infectious colitis, enteritis and gastroenteritis
Parent terms: is a gastrointestinal system disease; is a Inflammation
Child terms with annotated genes: inflammatory bowel disease (176); mucositis (12); gastritis (11); diverticulitis (1); Enterocolitis (13); Enteritis (20)
